Gene list: hsa-miR-4782-3p
Species: Homo sapiens
Database: Harmonizome dataset TargetScan Predicted Nonconserved microRNA Targets
Link: http://www.targetscan.org/cgi-bin/targetscan/vert_70/targetscan.cgi?mirg=hsa-miR-4782-3p
Set type: microRNA
Association: target gene-microRNA associations predicted using nonconserved miRNA seed sequences
Measurement: association by computational motif search

Genes (137):
C6orf58, GNL3L, CENPA, PIEZO1, TRPM7, WFDC13, PRG4, SLCO4C1, PIK3C2G, EXOC4, AKR1C2, IYD, NPHS1, ADGRE2, ABCA13, ERP44, KRTAP4-5, GREB1, FLT1, CDH1, CD164, COL9A1, ABRAXAS1, CXCL11, FASLG,
PKIG, RELL1, SLC27A6, GARIN2, ZSCAN30, TPH2, PKD2, SLC35E1, GALM, SCG3, BNIP5, TTLL2, IFT57, ZNF662, MMEL1, SLC12A8, HPS3, PDE4C, S1PR3, IFT70A, HPCAL4, ZNF561, SLC46A3, MYCL, GTF2A2,
CACNA1E, SSPN, SMC4, RAB6D, APOBEC2, IL12B, MYL1, PLA2G4C, SSUH2, ZNF155, RAB17, BCL11A, PDZD2, CYTIP, ZNF776, FPGT, NR1I2, KRR1, PLA2G3, HSPA4L, STK16, ACOXL, GADD45B, DHRS7B, LINC02906,
RP1, KLB, ZNF449, PCYOX1L, CLDN8, PELO, MEOX2, CHRNA3, ING3, SPPL2A, DZIP3, TAB2, SLC6A19, LOC200726, IL7, CACNG8, SPRY3, TBC1D25, ADAMTS19, TM2D2, RANGRF, MMAA, P2RY14, YAF2, C14orf180,
NR5A2, RASL10A, TRIP11, SCN7A, SYT4, PIWIL4, GGPS1, ALDH3A2, METAP2, MYOCD, TMEM192, MORN4, RAB39A, KRTAP4-12, LURAP1L, IL36RN, LEPR, TMEM212, PRR23A, SOHLH2, CCDC169-SOHLH2, PHKA1, CGNL1, ATP8B3, CYP24A1,
FERRY3, MTAP, CCL22, KLHL9, PRMT2, AQP11, UPF2, CAPS2, SLC4A10, DIPK1B, MS4A2, NECAP1
